Gene list: Acral Ulceration
Species: Homo sapiens
Database: Harmonizome dataset DisGeNET Gene-Phenotype Associations
Link: https://www.disgenet.org/browser/0/1/0/C4732740
Set type: phenotype
Association: gene-phenotype associations curated from genetic association studies
Measurement: genetic association by data aggregation from genome-wide association and other genetic association studies

Genes (8):
CCT5, RETREG1, NGF, KIF1A, NTRK1, SCN9A, WNK1, MPV17
